Organism: Homo sapiens
Source: Comparative Toxicogenomics Database

Marker or mechanism genes (15):
- POU5F1 (POU class 5 homeobox 1): PMID 16168501
- ERCC4 (ERCC excision repair 4, endonuclease catalytic subunit): PMID 19956886
- TRIP13 (thyroid hormone receptor interactor 13): PMID 28553959
- ERCC1 (ERCC excision repair 1, endonuclease non-catalytic subunit): PMID 19956886
- KITLG (KIT ligand): PMID 19483681, 19483682
- SLC2A3 (solute carrier family 2 member 3): PMID 16168501
- CD9 (CD9 molecule): PMID 16168501
- PHC1 (polyhomeotic homolog 1): PMID 16168501
- BUB1B (BUB1 mitotic checkpoint serine/threonine kinase B): PMID 28553959
- ATF7IP (activating transcription factor 7 interacting protein): PMID 20543847
- DMRT1 (doublesex and mab-3 related transcription factor 1): PMID 20543847
- DPPA3 (developmental pluripotency associated 3): PMID 16168501
- GDF3 (growth differentiation factor 3): PMID 16168501
- NANOG (Nanog homeobox): PMID 16168501
- SCNN1A (sodium channel epithelial 1 subunit alpha): PMID 16168501

Disease: Neoplasms, Germ Cell and Embryonal
Identifier: MESH:D009373
